Organism: Homo sapiens
Source: Harmonizome dataset COMPARTMENTS Text-mining Protein Localization Evidence Scores 2025
Set type: cellular component
Association: protein-cellular component associations from automated text-mining of biomedical literature
Measurement: association by text-mining

Genes (643):
EPS8, ESPN, NECTIN3, CLDN11, PALLD, RAI14, CDH2, JAM3, ACTR3, NECTIN2, OCLN, TJP1, NECTIN1, AFDN, F11R, PDLIM1, KIAA1210, SPEM1, RBM44, FMN1, VCL, GJA1, CTNNB1, FSCN1, YES1,
CDH17, WASL, PLS3, HCLS1, SPATA12, CTTN, DBN1, FSHR, KATNAL1, SRC, JAM2, TNP2, SCRIB, ACTR3C, MARK4, SCIN, AMH, MKRN2, ACTR3B, PRM2, PIGR, AREG, CDC42, MTMR2, ZBTB16,
FLNA, MAPRE1, ATRAID, ATP8A2, TSNAXIP1, TGFB3, CXADR, GSN, ATP8B1, PKP2, CCDC62, TJP2, DAZL, SUN5, WT1, PTK2, PATJ, MAMDC4, GFRA1, STRA8, GOPC, AKT1, PFN3, TNP1, EZR,
SERPINA5, TES, KATNB1, CAPZA3, VEZT, CRB3, WAS, PALS1, RAPGEF6, SOX9, MYH14, CFAP43, ZPBP, RHOB, SPATA16, ARRDC5, EPPIN, LHCGR, APLP2, ACTL7A, KBTBD2, NANOS2, CDC50A, MYO7A, DPY19L2,
CYP11A1, ABCB4, PARD6A, TSSK4, DMRT1, DSG2, PFN4, TBC1D20, SPATA3, POTEF, TJP3, SPIRE1, UTP14C, TEX14, PMFBP1, AKAP4, CST8, VPS72, MTOR, SDC4, CEP112, EVL, SYCP3, BCAR1, PLS1,
FZR1, CLDN3, TUBD1, GNRH1, RPS6, AMHR2, PHLDB2, DNAH6, LCE1A, AGFG1, PXDN, SPEF2, MYO5A, JAML, CFL2, ATP8A1, SYCP1, FBF1, SOX8, UBQLNL, GAPDH, TOX4, KATNAL2, ZYX, SCRN1,
PVR, MST1R, ATP11C, CRB2, ARPC1B, GDNF, BCAS2, SHCBP1L, PRND, FSHB, ATP8B3, ATP10A, CD163L1, CREM, MSN, DBT, VANGL2, NHERF2, TSGA10, TRIP11, HSD17B3, CLDN5, ACTN1, TNIK, RARA,
ATP9A, CDC50B, ATP11A, PIK3CG, IGSF5, PXDNL, ATL3, DES, DVL3, ATP8B2, ATP10D, MYO5B, CAPN6, LIMK1, GATA4, SPACA1, SPEM2, FN1, TLN2, PIK3CB, RNF19A, CLSTN1, ODF1, DCHS2, PALD1,
HSD3B1, PIK3CA, CYP17A1, RHOA, RICTOR, KIT, EGF, DSC3, GATA1, AURKC, TLN1, PRM3, PIK3C3, MARVELD2, PIGA, DDX4, TOP2B, DNTT, COL18A1, FAM170A, HSPA2, RDX, TEX30, DNM2, CASP3,
MARK1, ATG7, APBB1, BSG, SOHLH1, PCDHA3, MYPN, XKR8, ESR1, FJX1, UTF1, XKR5, CABYR, TGFB1, LCNL1, GCFC2, EEA1, PFN1, EHD1, GCNA, PRKCA, ILK, INHBB, KITLG, TMCO2,
BUD31, PARD3, DOCK1, PICK1, CST9, BACE1, KRT5, PARD6B, TNF, MARK2, SDC1, H1-7, SPAG4, INS, PIGM, SHROOM2, RAP2C, APP, SCML2, BAIAP2L1, BAIAP2, CFAP44, AQP8, TRIM36, CTNND1,
DYNC1LI2, USP26, PLG, GJB2, CYP26B1, GBA2, ATG5, ABI1, GJA4, FAM170B, SRSF10, COL4A3, TUBB3, DNAH1, MMP9, PKN1, GAS2, NASP, RPTOR, EPB41, RBM5, CCDC42, BCL2L2-PABPN1, FSCN3, KIF23,
TSSK6, PNLIPRP3, CFAP65, WNT4, ESR2, RAB11A, SUN3, PTBP1, ITGA6, IFT20, CALM3, HNRNPH1, MYO5C, AKAP9, CSK, ACR, GPC1, NOTCH2, PTBP2, EGFR, ZBTB32, HGSNAT, ATP10B, SBF1, SFTPA2,
RPS6KB1, SPIC, FAM90A1, SPACA7, CFAP221, MAPK3, FYN, DNAL1, EEF1A2, CALML4, ARPC1A, CALML6, CALML3, CALML5, ABCA3, HOOK1, TSNAX, MICAL2, PRICKLE1, UBQLN3, CD2AP, ZFYVE1, SHBG, PWWP3B, XKR7,
CLMP, SPAG6, ELAVL2, ATP8B4, ANPEP, LIN7A, SPAST, PLAU, PCNA, XKRX, TIMP1, NEO1, WNT3, SMAP2, DNALI1, KRT18, INSR, CPM, MARCHF7, FAM135A, RHOD, MAP3K1, ESYT2, SUN1, ARPC5,
ACRBP, AKT2, NID1, TEKT5, ACTN4, TCP11, PACRG, ABLIM1, SCARB1, WNT5A, SORBS1, PICALM, PERP, SLC16A1, KRT8, ATP9B, FAT2, PSPC1, TAB1, CNN2, MMP2, MATR3, FASLG, IQGAP1, TP53,
MOGAT1, CIAPIN1, PLEC, CTSL, RFX2, ROPN1, FOXL2, NPIPB4, RAB10, COG3, KDELR1, BECN1, CAMSAP2, CST9L, RANBP17, PI4K2A, RAP1A, XKR3, IL1A, VASP, CLU, SND1, TGFB2, PSMC3, TMCO5A,
CAMK4, UBQLN1, CFH, TUBB4B, RAPGEF2, BRDT, CNBD1, SIX4, ZAN, APPL1, PLEKHH1, CCND1, STX5, CLDN1, FST, RAB13, JTB, ITGA5, TAF7L, KATNBL1, CDYL, VAMP2, NEXN, OOSP1, RBM6,
POU5F2, GFAP, FLT4, ZP2, TNFRSF1A, ATP11B, RNF133, HYCC2, MTHFSD, IFT74, TMOD4, MORN3, SIPA1L1, ANO6, TNFRSF12A, PLCD1, SPINK2, ARHGAP24, DRD4, FAR1, NKAIN3, ISL1, ATG14, STX6, B4GALNT2,
SFRP1, URI1, STK33, TRAPPC1, DNAH8, SPO11, ABCB11, LAMP1, FKBP8, CYP19A1, RELL2, PCSK4, GAPDHS, PDCL2, DCHS1, KCTD14, TAF4B, CDH5, PDGFA, VCF1, CETN1, CD200, JUN, TMEM215, ITGB1,
RAD51AP2, SPAG16, TUBB, APLP1, NF2, DNAH10, ABCG2, KATNA1, TMSB4X, SYNGAP1, APBA1, SLCO3A1, ABCG5, EEF1A1, ICAM2, CYCS, STC2, PLSCR1, STX2, CBY2, STK11, SDC2, VTN, XKR9, ATP2A1,
DEFB119, RNASE9, GABARAPL1, ACRV1, PLCZ1, EPS15, EPG5, LIN28A, CAMKK2, MYO15A, NAPSA, UBQLN4, SPATA33, IGF1, GPR37, RAB5A, GIPC1, TMF1, PITPNM1, JAG1, CLIP1, DPYSL3, IL6, SPATA32, RUFY2,
LYZL4, MYC, PKN2, PIK3R4, PRPF38B, CD47, SLC4A1, NUDT13, TUBB2B, IGSF11, PDK3, RUBCN, FGF13, ARRB1, CEP55, ELSPBP1, ATP2B4, CLDN7, MAPRE3, CREB1, CCDC33, MYH10, KIF15, ITPR1, DMTN,
HYAL3, EDIL3, MAP1LC3B, WHRN, AMPH, BCL2, ACTL9, ARSA, RACGAP1, GABARAPL2, SPAG17, HNRNPH2, MUL1, CFAP206, TCHH, DSPP, LOX, ACTN2, DNHD1, MTA2, CASK, GJB1, FLNB, CES3, CFAP74,
MATN3, TUBB4A, NRP1, NICN1, ZP3, RNASE1, METAP1, DYNC1H1, RNF7, ANKRD49, ALDH1A2, CFAP47, SNRPA, DNM3, BCL6B, PFKFB1, ATL2, POU5F1, TUB, TMEM184A, INHBA, CTNNA2, ACTG2, NEDD9, NEK4,
MYO3A, TLR4, IFT88, TSHZ2, PPP1CC, HOOK2, ATG3, CD68, BIN1, DVL1, ODF4, GGTLC3, TRPM6, TPM3, CDKN1B, GABBR2, IFNG, MTMR12

Gene list: Ectoplasm
Granule free cytoplasm, lying immediately below the plasma membrane. (Gene Ontology, GO_0043265)
Link: http://amigo.geneontology.org/amigo/term/GO:0043265
